# regulation of cell motility

Organism: Mus musculus
Source: Gene Ontology annotations
Aspect: biological process
Further genes annotated only to more specific terms: 1108
Evidence codes: IBA biological aspect of ancestor; IEA electronic annotation; IGI genetic interaction; IMP mutant phenotype; ISO sequence orthology; ISS sequence or structural similarity

Any process that modulates the frequency, rate or extent of cell motility.

Genes annotated directly (12):
- Arhgap18 (Rho GTPase activating protein 18): involved in, IEA; ISO
- Pkn2 (protein kinase N2): involved in, ISS; IEA; ISO
- Igsf8 (immunoglobulin superfamily, member 8): acts upstream of or within, IGI with Cd81 (occurs in T cell; regulates cell motility) PMID:11673522 | involved in, IEA
- Cadm4 (cell adhesion molecule 4): involved in, IMP (occurs in endothelial cell) PMID:25893857; IEA; ISO
- Inpp5f (inositol polyphosphate-5-phosphatase F): involved in, IMP PMID:25869669; IEA; ISO
- Ssx2ip (SSX family member 2 interacting protein): acts upstream of or within, IMP PMID:22027834
- Ccdc125 (coiled-coil domain containing 125): involved in, IEA
- Cd81 (CD81 antigen): acts upstream of or within, IGI with Igsf8 (occurs in T cell; regulates cell motility) PMID:11673522
- Peak1 (pseudopodium-enriched atypical kinase 1): involved in, IBA
- Pkn1 (protein kinase N1): involved in, ISS; IEA; ISO
- Fes (Fes proto-oncogene, tyrosine kinase): involved in, ISS; IEA; ISO
- Prag1 (PEAK1 related kinase activating pseudokinase 1): involved in, ISS; IBA; ISO; IEA

Identifier: GO:2000145
Synonyms: regulation of cell locomotion; regulation of movement of a cell
Parent terms: is a regulation of locomotion; is a regulation of cellular process
Regulates: regulates cell motility
Child terms with annotated genes: regulation of cell migration (1059); regulation of cilium-dependent cell motility (36); negative regulation of cell motility (348); positive regulation of cell motility (654)
